Gene set: pneumonia
Species: Homo sapiens
Database: Harmonizome dataset GAD Gene-Disease Associations
Description: A lung disease that involves lung parenchyma or alveolar inflammation and abnormal alveolar filling with fluid (consolidation and exudation). It results from a variety of causes including infection with bacteria, viruses, fungi or parasites, and chemical or physical injury to the lungs. It is accompanied by fever, chills, cough, and difficulty in breathing. (Experimental Factor Ontology, EFO_0003106)
Set type: disease
Association: gene-disease associations curated from genetic association studies
Measurement: genetic association by data aggregation from genome-wide association and other genetic association studies

Genes (9):
- TNF (tumor necrosis factor)
- ACE (angiotensin I converting enzyme)
- TNFRSF1B (TNF receptor superfamily member 1B)
- IL10 (interleukin 10)
- LTA (lymphotoxin alpha)
- GSTM1 (glutathione S-transferase mu 1)
- IL1RN (interleukin 1 receptor antagonist)
- FCGR2A (Fc gamma receptor IIa)
- SERPINE1 (serpin family E member 1)
